# Plasmacytoid dendritic cell progenitor cell, Bone marrow

Organism: Mus musculus
Source: CellMarker 2.0
Tissue: Bone marrow
Condition: normal

Marker genes (3):
- IL-7Rα: experiment (PMID 31213723)
- Ly6d (lymphocyte antigen 6 family member D): experiment (PMID 31213723)
- Ly6a (lymphocyte antigen 6 family member A): reported as Sca-1; experiment (PMID 31213723)

Papers: Plasmacytoid dendritic cells develop from Ly6D + lymphoid progenitors distinct from the myeloid lineage. Nature immunology 2019 (PMID 31213723)
